# IL17RD

Organism: Homo sapiens
Source: miEAA, NPInter mature

microRNAs (2):
- hsa-miR-193b-3p
- hsa-miR-4263
